Phenotype: protein subcellular localization variant
Species: Caenorhabditis elegans
Database: WormBase phenotype annotations
Description: Any variation in the placement of a protein within in a cell or cellular compartment compared to control.
Identifier: WBPhenotype:0000436
Synonyms: protein localization abnormal
Parent terms: is a pattern protein expression variant

Genes whose perturbation gives this phenotype (312):
- F53F4.11 (Ribosomal L1 domain-containing protein): (RNAi) WBPaper00029254
- hcp-4: (RNAi) WBPaper00004735
- cul-3: (RNAi) WBPaper00026821; (RNAi) WBPaper00032251
- T07G12.21: (allele) WBPaper00032296
- col-64: (RNAi) WBPaper00006460
- daf-25: (allele) WBPaper00060242
- mks-5: (allele) WBPaper00060242
- mes-1: (allele) WBPaper00031440; (allele) WBPaper00040172
- gsk-3: (RNAi) WBPaper00026736; (RNAi) WBPaper00026924; (RNAi) WBPaper00042062
- zyg-9: (RNAi) WBPaper00006059; (RNAi) WBPaper00006060; (RNAi) WBPaper00006061
- capg-1 (Condensin complex subunit capg-1): (RNAi) WBPaper00032450
- snr-7: (RNAi) WBPaper00005457
- prx-5: (RNAi) WBPaper00029254
- unc-95: (allele) WBPaper00038481
- ins-7: (RNAi) WBPaper00031230
- par-1 (Serine/threonine-protein kinase par-1): (allele) WBPaper00035176; (allele) WBPaper00040201
- madd-2 (E3 ubiquitin-protein ligase TRIM9): (allele) WBPaper00038152
- prx-10: (allele) WBPaper00035972
- mrt-2: (allele) WBPaper00005597
- rab-7: (RNAi) WBPaper00024412
- ifg-1: (RNAi) WBPaper00029254
- 21ur-12336: (allele) WBPaper00032244
- amph-1: (RNAi) WBPaper00035466
- snr-2: (RNAi) WBPaper00005457
- ire-1: (allele) WBPaper00024285
- mel-28: (RNAi) WBPaper00028456
- oga-1 (protein O-GlcNAcase): (RNAi) WBPaper00037690
- ccpp-1: (allele) WBPaper00031689
- ima-2: (RNAi) WBPaper00028457
- inx-9: (RNAi) WBPaper00029254
- unc-60: (allele) WBPaper00032338; (RNAi) WBPaper00041129
- lrk-1 (Leucine-rich repeat serine/threonine-protein kinase 1): (allele) WBPaper00029175
- sas-5: (RNAi) WBPaper00029254
- rps-8 (Small ribosomal subunit protein eS8): (RNAi) WBPaper00029254
- mex-5: (RNAi) WBPaper00032911
- npp-13: (RNAi) WBPaper00032497
- vab-1: (allele) WBPaper00035407
- dpy-3: (allele) WBPaper00065103
- trr-1: (RNAi) WBPaper00028369
- cul-2: (RNAi) WBPaper00032251
- rad-51: (RNAi) WBPaper00005597
- Y110A7A.9: (RNAi) WBPaper00033063
- inf-1: (RNAi) WBPaper00029254
- rec-1: (allele) WBPaper00032296
- pqm-1: (allele) WBPaper00064473
- spg-7: (RNAi) WBPaper00029254; (RNAi) WBPaper00046902
- mex-6: (RNAi) WBPaper00032911
- pbo-1: (allele) WBPaper00048801; (RNAi) WBPaper00048801
- pat-6: (RNAi) WBPaper00041875
- mop-25.3: (allele) WBPaper00029175
- mis-12: (RNAi) WBPaper00024437
- puf-5: (RNAi) WBPaper00029045
- daf-18: (RNAi) WBPaper00032946
- vha-6: (RNAi) WBPaper00029254
- kbp-2: (RNAi) WBPaper00024437
- egl-9: (allele) WBPaper00035435
- puf-7: (RNAi) WBPaper00029045
- lin-13: (RNAi) WBPaper00028369
- fasn-1: (RNAi) WBPaper00024324
- smo-1: (allele) WBPaper00035491
- B0511.6: (RNAi) WBPaper00029254
- npp-19: (RNAi) WBPaper00032497
- snr-4: (RNAi) WBPaper00005457
- nob-1: (RNAi) WBPaper00028376
- akt-1: (allele) WBPaper00031480; (RNAi) WBPaper00005026
- odr-8: (allele) WBPaper00044965
- nol-56: (RNAi) WBPaper00036255
- par-3: (allele) WBPaper00002796; (RNAi) WBPaper00004183
- symk-1: (RNAi) WBPaper00029254
- wts-1: (allele) WBPaper00034726
- linc-109: (RNAi) WBPaper00005969
- cgh-1: (RNAi) WBPaper00026846
- sep-1 (Separin homolog sep-1): (RNAi) WBPaper00005095; (RNAi) WBPaper00041559
- fem-3: (allele) WBPaper00035521
- ran-1: (RNAi) WBPaper00028457
- hda-1: (RNAi) WBPaper00028369
- zim-1: (allele) WBPaper00032296
- puf-6: (RNAi) WBPaper00029045
- daf-2: (RNAi) WBPaper00029254; (RNAi) WBPaper00027682; (RNAi) WBPaper00005026; 1 more
- icp-1: (RNAi) WBPaper00004389
- ubc-12: (RNAi) WBPaper00032251
- soc-1: (RNAi) WBPaper00026635
- tac-1: (RNAi) WBPaper00006059; (RNAi) WBPaper00006061
- rps-11: (RNAi) WBPaper00029254
- casy-1: (allele) WBPaper00045517
- dnc-1: (RNAi) WBPaper00024358
- rpn-1: (RNAi) WBPaper00032251
- dyf-18: (allele) WBPaper00039866
- ogt-1: (RNAi) WBPaper00037690
- him-3: (RNAi) WBPaper00006112; (RNAi) WBPaper00024249; (RNAi) WBPaper00006086
- daf-1: (allele) WBPaper00035610
- npp-9: (RNAi) WBPaper00028457
- Y39G10AR.11: (RNAi) WBPaper00026924
- T10B5.3: (RNAi) WBPaper00037073
- Y95B8A.21: (allele) WBPaper00040172
- cdk-1: (RNAi) WBPaper00041559
- xbx-1: (allele) WBPaper00031689
- 21ur-7052: (allele) WBPaper00032244
- spd-2: (RNAi) WBPaper00028493
- Y71H2AL.2 (CX domain-containing protein): (RNAi) WBPaper00048801
- hyls-1: (allele) WBPaper00035062
- mbk-2 (Dual specificity tyrosine-phosphorylation-regulated kinase mbk-2): (RNAi) WBPaper00006085
- eif-3.B: (RNAi) WBPaper00029254
- trpp-3: (RNAi) WBPaper00005747
- rpn-2: (RNAi) WBPaper00032251
- lst-4: (RNAi) WBPaper00050421
- dhc-1: (RNAi) WBPaper00024358
- H01G02.4: (allele) WBPaper00039866
- erm-1: (allele) WBPaper00045219
- eif-2Bdelta: (RNAi) WBPaper00032136
- ulp-2: (RNAi) WBPaper00048594
- Y73B3A.1: (RNAi) WBPaper00030865
- rab-6.1: (RNAi) WBPaper00041559
- dnc-2: (RNAi) WBPaper00024358
- glp-1: (RNAi) WBPaper00029254
- eat-4: (allele) WBPaper00032216
- arx-1: (RNAi) WBPaper00035433
- rec-8: (RNAi) WBPaper00006112; (RNAi) WBPaper00006086
- rab-5 (small monomeric GTPase): (RNAi) WBPaper00054484
- arl-8: (allele) WBPaper00050216
- sma-1 (Spectrin beta chain): (allele) WBPaper00065564
- let-70: (RNAi) WBPaper00032251
- apr-1: (RNAi) WBPaper00026736; (RNAi) WBPaper00037107
- mat-3: (RNAi) WBPaper00005095
- aspm-1: (RNAi) WBPaper00032910
- gna-2 (glucosamine-phosphate N-acetyltransferase): (RNAi) WBPaper00028588
- pop-1: (RNAi) WBPaper00026736
- cmd-1: (RNAi) WBPaper00032910
- lab-1: (allele) WBPaper00032269
- par-4: (allele) WBPaper00038098
- imb-1: (RNAi) WBPaper00028457
- let-413 (PDZ domain-containing protein;Protein Scribble homolog let-413): (RNAi) WBPaper00004765; (RNAi) WBPaper00048594; (RNAi) WBPaper00035600
- par-5 (14-3-3 domain-containing protein;14-3-3-like protein 1): (allele) WBPaper00005079; (RNAi) WBPaper00027682; (RNAi) WBPaper00005079; 1 more
- sand-1: (allele) WBPaper00028972
- dsh-2: (RNAi) WBPaper00035600
- hcp-2 (HoloCentric chromosome binding Protein): (RNAi) WBPaper00025100
- C33D12.17 (ncRNA): (allele) WBPaper00032309
- gpr-2: (RNAi) WBPaper00032910
- unc-51: (RNAi) WBPaper00028376
- lin-10: (allele) WBPaper00003566
- him-8: (allele) WBPaper00032296; (allele) WBPaper00035521
- bir-1: (RNAi) WBPaper00004303
- rpn-7: (RNAi) WBPaper00032251
- drh-3: (RNAi) WBPaper00035270
- C17G10.13 (THAP-type domain-containing protein): (RNAi) WBPaper00005453
- mapk-15 (Mitogen-activated protein kinase 15): (allele) WBPaper00053176
- scc-3 (Cohesin subunit scc-3): (RNAi) WBPaper00006112
- atp-3: (RNAi) WBPaper00029254
- cil-2: (allele) WBPaper00031689
- ipla-1: (allele) WBPaper00031898
- Y18D10A.29: (RNAi) WBPaper00026924
- mlt-10: (allele) WBPaper00036066
- M117.3: (RNAi) WBPaper00041129
- nra-1: (RNAi) WBPaper00026635
- lpin-1: (RNAi) WBPaper00033439
- rbx-1: (RNAi) WBPaper00032251
- C30H6.9: (allele) WBPaper00041370
- zen-4: (allele) WBPaper00024189; (RNAi) WBPaper00005453
- mys-1: (RNAi) WBPaper00028369
- dhs-28: (allele) WBPaper00035972
- mom-5: (allele) WBPaper00026736; (RNAi) WBPaper00006460
- par-2: (RNAi) WBPaper00035488
- F58A4.6: (RNAi) WBPaper00004735
- wrm-1: (RNAi) WBPaper00006460
- R12E2.17: (RNAi) WBPaper00032251
- swt-4: (RNAi) WBPaper00005597
- knl-3: (RNAi) WBPaper00037073
- cil-5: (allele) WBPaper00031689
- lonp-1: (RNAi) WBPaper00041370
- K07C11.11: (RNAi) WBPaper00006060; (RNAi) WBPaper00005041
- osm-3: (allele) WBPaper00060242
- baf-1: (allele) WBPaper00028895; (RNAi) WBPaper00028895
- lit-1: (allele) WBPaper00026736; (RNAi) WBPaper00032400
- 21ur-14503: (allele) WBPaper00032244
- meg-1: (allele) WBPaper00031440
- eat-6: (allele) WBPaper00031996
- eps-8: (allele) WBPaper00032244
- mei-1 (Meiotic spindle formation protein mei-1): (allele) WBPaper00004129
- mom-4: (allele) WBPaper00026736; (RNAi) WBPaper00006460
- ing-3: (allele) WBPaper00032356
- cnd-1: (allele) WBPaper00035972
- Y57G11C.t1: (allele) WBPaper00032244
- cas-1: (allele) WBPaper00041203
- cil-3: (allele) WBPaper00031689
- sex-1: (allele) WBPaper00030931; (allele) WBPaper00031121
- inpp-5K: (allele) WBPaper00031689
- sad-1 (Serine/threonine kinase SAD-1): (allele) WBPaper00028886
- unc-11: (allele) WBPaper00028886
- fndc-1: (allele) WBPaper00031689
- knl-1 (Outer kinetochore KNL1 complex subunit knl-1): (RNAi) WBPaper00037073
- fzy-1: (RNAi) WBPaper00005095
- sec-23: (RNAi) WBPaper00006236
- met-1: (allele) WBPaper00040969
- nmy-2: (allele) WBPaper00050540; (RNAi) WBPaper00006149; (RNAi) WBPaper00024873
- npp-12: (RNAi) WBPaper00006126
- T07G12.20: (allele) WBPaper00032296
- cdc-42: (RNAi) WBPaper00004654; (RNAi) WBPaper00035488; (RNAi) WBPaper00041129
- snr-1: (RNAi) WBPaper00005457
- mpdu-1: (RNAi) WBPaper00006460
- xpo-1: (RNAi) WBPaper00026736
- unc-78: (allele) WBPaper00032338
- csr-1: (RNAi) WBPaper00035269; (RNAi) WBPaper00035270
- unc-97: (RNAi) WBPaper00028888
- snx-6: (RNAi) WBPaper00054484
- prp-40: (RNAi) WBPaper00005747
- lin-26: (RNAi) WBPaper00004780
- 21ur-2705: (allele) WBPaper00032244
- gpa-16: (allele) WBPaper00040172
- Y52B11A.19: (RNAi) WBPaper00032115
- hmr-1: (RNAi) WBPaper00005969; (RNAi) WBPaper00032115
- unc-23: (allele) WBPaper00049192
- itsn-1: (allele) WBPaper00031112
- vhl-1: (allele) WBPaper00035435
- syp-1 (uncharacterized protein): (RNAi) WBPaper00024249
- csn-3 (COP9 signalosome complex subunit 3): (RNAi) WBPaper00005914
- vab-9: (allele) WBPaper00032115
- gpr-1 (G-protein regulator 1): (RNAi) WBPaper00032910
- mom-2: (allele) WBPaper00026736; (RNAi) WBPaper00006460
- vps-34: (allele) WBPaper00054484
- unc-6: (allele) WBPaper00032446
- rpn-3: (RNAi) WBPaper00032251
- ceh-31: (allele) WBPaper00032309
- frk-1: (RNAi) WBPaper00037107
- osm-6: (allele) WBPaper00035062
- emb-8: (RNAi) WBPaper00024324
- unc-104: (allele) WBPaper00028886
- div-1: (allele) WBPaper00031440
- F57B9.3: (RNAi) WBPaper00029254
- snr-5: (RNAi) WBPaper00005457
- unc-18: (allele) WBPaper00028886
- bbs-8: (allele) WBPaper00060242
- cgef-1: (RNAi) WBPaper00035488
- mpk-1: (allele) WBPaper00032296; (RNAi) WBPaper00045517
- dcn-1: (RNAi) WBPaper00026631
- zyg-1: (allele) WBPaper00035594; (RNAi) WBPaper00024227
- rpn-8: (RNAi) WBPaper00032251
- klc-2: (RNAi) WBPaper00045517
- rike-1: (RNAi) WBPaper00041370
- tim-1: (allele) WBPaper00005919
- unc-29: (allele) WBPaper00038066
- npp-3: (RNAi) WBPaper00032497
- rsbp-1: (allele) WBPaper00035489
- air-1: (RNAi) WBPaper00006059; (RNAi) WBPaper00006060; (RNAi) WBPaper00005041; 1 more
- air-2: (allele) WBPaper00032264; (RNAi) WBPaper00005311
- cla-1: (allele) WBPaper00065262
- mep-1: (RNAi) WBPaper00028369
- emb-27: (RNAi) WBPaper00041559
- unc-13: (allele) WBPaper00028886
- unc-45: (RNAi) WBPaper00031424
- chin-1 (Chimerin 2): (RNAi) WBPaper00035488
- zhp-3: (allele) WBPaper00032296
- ekl-1: (RNAi) WBPaper00035270
- hmp-2: (allele) WBPaper00046634; (RNAi) WBPaper00005969; (RNAi) WBPaper00048594
- snr-6: (RNAi) WBPaper00005457
- akt-2 (Serine/threonine-protein kinase akt-2): (RNAi) WBPaper00005026
- rpt-6: (RNAi) WBPaper00032251
- ZC262.7: (RNAi) WBPaper00045517
- 21ur-2256 (ncRNA): (allele) WBPaper00032244
- rpn-6.1: (RNAi) WBPaper00032251
- rps-3: (RNAi) WBPaper00029254
- prmt-1: (allele) WBPaper00038379
- 21ur-9109: (allele) WBPaper00032244
- hpr-9: (RNAi) WBPaper00005597
- vrk-1: (RNAi) WBPaper00028895
- elo-5: (allele) WBPaper00042436
- cdc-14: (RNAi) WBPaper00005453
- hcp-3: (RNAi) WBPaper00005322; (RNAi) WBPaper00004735
- age-1: (RNAi) WBPaper00037690
- ttx-7: (allele) WBPaper00028886; (allele) WBPaper00040857
- mig-6: (allele) WBPaper00033006
- ftt-2: (RNAi) WBPaper00027682; (RNAi) WBPaper00028791
- chc-1: (RNAi) WBPaper00030865
- gld-1: (RNAi) WBPaper00013507
- pkc-3: (allele) WBPaper00064281; (RNAi) WBPaper00049983
- K12C11.1: (allele) WBPaper00035491
- ego-1: (RNAi) WBPaper00035269; (RNAi) WBPaper00035270
- spd-5: (RNAi) WBPaper00035488
- pptr-1: (RNAi) WBPaper00032946
- syd-2: (allele) WBPaper00028886
- cup-5: (allele) WBPaper00005190
- vab-19: (allele) WBPaper00032244
- haf-1: (allele) WBPaper00041370
- abl-1: (allele) WBPaper00032243
- msh-5: (allele) WBPaper00032296
- hmp-1: (allele) WBPaper00032115; (RNAi) WBPaper00005969
- pry-1: (allele) WBPaper00026736
- lmn-1: (RNAi) WBPaper00005172; (RNAi) WBPaper00030942
- hlb-1: (allele) WBPaper00064473
- npp-8: (RNAi) WBPaper00032497
- hcp-1: (RNAi) WBPaper00025100
- snr-3: (RNAi) WBPaper00005457
- lin-5: (RNAi) WBPaper00005878; (RNAi) WBPaper00032910
- cil-7: (allele) WBPaper00031689
- snx-3: (allele) WBPaper00040324
- tra-2: (allele) WBPaper00035521
- npp-5: (allele) WBPaper00040620
- let-60: (RNAi) WBPaper00045517
- xbp-1: (allele) WBPaper00024285; (allele) WBPaper00046107
- egl-45: (RNAi) WBPaper00029254
- 21ur-6217: (allele) WBPaper00032244
- rme-2: (allele) WBPaper00003831
- 21ur-6759: (allele) WBPaper00032244
- ran-2: (RNAi) WBPaper00028457
- lagr-1 (putative ceramide synthase lagr-1): (allele) WBPaper00032243
- dlg-1 (Disks large homolog 1): (RNAi) WBPaper00004765; (RNAi) WBPaper00005969; (RNAi) WBPaper00004983; 1 more
- hop-1: (RNAi) WBPaper00005082
- eif-3.F: (RNAi) WBPaper00029254
- gon-1: (allele) WBPaper00048391
- rpm-1: (allele) WBPaper00004146
- F53E2.2: (RNAi) WBPaper00041129
- rrf-1: (RNAi) WBPaper00035269
- unc-116: (RNAi) WBPaper00045517
